Disease: disease of metabolism
Species: Mus musculus
Database: Alliance of Genome Resources disease annotations
Description: A disease that involves errors in metabolic processes of building or degradation of molecules.
Identifier: DOID:0014667
Synonyms: metabolic disease; metabolic diseases; thesaurismoses; thesaurismosis
Parent terms: is a Nutritional and Metabolic Diseases
Child terms with annotated genes: mineral metabolism disease (184); acquired metabolic disease (1011); phosphorus metabolism disease (23); lipid metabolism disorder (565); inherited metabolic disorder (2384); Proteostasis Deficiencies (533); Metabolic Bone Diseases (116); Metabolic Skin Diseases (32); Malabsorption Syndromes (70); Water-Electrolyte Imbalance (22); Metabolic Brain Diseases (290); Metabolic Syndrome (24); Acid-Base Imbalance (49); DNA Repair-Deficiency Disorders (143)
Further genes annotated only to more specific terms: 2980
Evidence codes: IEA electronic annotation; TAS traceable author statement

Associated genes (193):
- Abca1: implicated via orthology, IEA based on ABCA1 (Hsa)
- Acaca: marker via orthology, IEA based on Acaca (Rno)
- Acadvl: implicated via orthology, IEA based on Acadvl (Rno)
- Acat2 (acetyl-Coenzyme A acetyltransferase 2): implicated via orthology, IEA based on ACAT2 (Hsa)
- Acat3: implicated via orthology, IEA based on ACAT2 (Hsa)
- Adipoq: marker via orthology, IEA based on ADIPOQ (Hsa)
- Adm: implicated via orthology, IEA based on Adm (Rno)
- Adrb2: implicated via orthology, IEA based on ADRB2 (Hsa)
- Agt: marker via orthology, IEA based on Agt (Rno)
- Agtr1a: implicated via orthology, IEA based on AGTR1 (Hsa)
- Agtr1b: implicated via orthology, IEA based on AGTR1 (Hsa)
- Aldh4a1: implicated via orthology, IEA based on PUT2 (Sce)
- Aldoa: marker via orthology, IEA based on Aldoa (Rno)
- Alpl: marker via orthology, IEA based on ALPL (Hsa)
- Amt: implicated via orthology, IEA based on Amt (Rno)
- Apoa1: marker via orthology, IEA based on APOA1 (Hsa)
- Apoa2: marker via orthology, IEA based on APOA2 (Hsa)
- Apoa5: implicated via orthology, IEA based on APOA5 (Hsa)
- Apob: marker via orthology, IEA based on APOB (Hsa)
- Apoc3: marker via orthology, IEA based on APOC3 (Hsa) | implicated via orthology, IEA based on APOC3 (Hsa)
- Apom: marker via orthology, IEA based on APOM (Hsa)
- Atp12a: marker via orthology, IEA based on Atp12a (Rno)
- Avp: marker via orthology, IEA based on Avp (Rno) | implicated via orthology, IEA based on AVP (Hsa)
- Baat: implicated via orthology, IEA based on BAAT (Hsa)
- Bche: marker via orthology, IEA based on BCHE (Hsa)
- Bdnf (brain derived neurotrophic factor): marker via orthology, IEA based on BDNF (Hsa)
- Bglap: marker via orthology, IEA based on BGLAP (Hsa)
- Bglap2: marker via orthology, IEA based on BGLAP (Hsa)
- Bglap3: marker via orthology, IEA based on BGLAP (Hsa)
- C2: implicated via orthology, IEA based on Cfb (Rno)
- C3: marker via orthology, IEA based on C3 (Hsa)
- Capn10: implicated via orthology, IEA based on CAPN10 (Hsa)
- Cck (cholecystokinin): marker via orthology, IEA based on CCK (Hsa)
- Ccl5: marker via orthology, IEA based on Ccl5 (Rno)
- Cd163: marker via orthology, IEA based on CD163 (Hsa)
- Cd36: implicated via orthology, IEA based on CD36 (Hsa), Cd36 (Rno)
- Cd40lg: marker via orthology, IEA based on CD40LG (Hsa)
- Chek2: marker via orthology, IEA based on Chek2 (Rno)
- Ciita: implicated via orthology, IEA based on CIITA (Hsa)
- Cldn14 (claudin 14): marker via orthology, IEA based on Cldn14 (Rno)
- Cps1: marker via orthology, IEA based on Cps1 (Rno)
- Crp: implicated via orthology, IEA based on CRP (Hsa)
- Cst3: marker via orthology, IEA based on CST3 (Hsa)
- Cyba: marker via orthology, IEA based on Cyba (Rno)
- Cyp11b1: implicated via orthology, IEA based on CYP11B2 (Hsa)
- Cyp11b2: implicated via orthology, IEA based on CYP11B2 (Hsa)
- Cyp27b1: implicated via orthology, IEA based on Cyp27b1 (Rno)
- Dio2: implicated via orthology, IEA based on DIO2 (Hsa)
- Dkk1: implicated via orthology, IEA based on Dkk1 (Rno)
- Dld: implicated via orthology, IEA based on LPD1 (Sce)
- Dmd: marker via orthology, IEA based on Dmd (Rno)
- Ephx1: implicated via orthology, IEA based on EPHX1 (Hsa)
- Ephx2: implicated via orthology, IEA based on Ephx2 (Rno)
- F3: marker via orthology, IEA based on F3 (Hsa)
- Fabp2: implicated via orthology, IEA based on FABP2 (Hsa)
- Fabp4: marker via orthology, IEA based on FABP4 (Hsa)
- Fadd: marker via orthology, IEA based on Fadd (Rno)
- Fas: marker via orthology, IEA based on Fas (Rno)
- Fasn: marker via orthology, IEA based on Fasn (Rno)
- Fto: implicated via orthology, IEA based on FTO (Hsa)
- G6pc1: marker via orthology, IEA based on G6pc1 (Rno)
- G6pd2 (glucose-6-phosphate dehydrogenase 2): marker via orthology, IEA based on G6pd (Rno)
- G6pdx: marker via orthology, IEA based on G6pd (Rno)
- Gch1: implicated via orthology, IEA based on Gch1 (Rno)
- Gckr: implicated via orthology, IEA based on GCKR (Hsa)
- Ggt1: implicated via orthology, IEA based on GGT1 (Hsa) | marker via orthology, IEA based on GGT1 (Hsa)
- Ghrl: implicated via orthology, IEA based on GHRL (Hsa)
- Gnas: implicated via orthology, IEA based on GNAS (Hsa)
- Gpx3 (glutathione peroxidase 3): marker via orthology, IEA based on GPX3 (Hsa)
- Gstm1: implicated via orthology, IEA based on GSTM1 (Hsa)
- Gstm2: implicated via orthology, IEA based on GSTM1 (Hsa)
- Gstm3: implicated via orthology, IEA based on GSTM1 (Hsa)
- Gstm6: implicated via orthology, IEA based on GSTM1 (Hsa)
- Hbb-b1: implicated via orthology, IEA based on HBB (Hsa)
- Hbb-b2: implicated via orthology, IEA based on HBB (Hsa)
- Hbb-bh2: implicated via orthology, IEA based on HBB (Hsa)
- Hbb-bs: implicated via orthology, IEA based on HBB (Hsa)
- Hbb-bt: implicated via orthology, IEA based on HBB (Hsa)
- Hdac3: marker via orthology, IEA based on Hdac3 (Rno)
- Hgf: implicated via orthology, IEA based on HGF (Hsa)
- Hmgcr: marker via orthology, IEA based on Hmgcr (Rno) | implicated via orthology, IEA based on Hmgcr (Rno)
- Hmox1: marker via orthology, IEA based on Hmox1 (Rno)
- Hnf4a: implicated via orthology, IEA based on HNF4A (Hsa)
- Hp: marker via orthology, IEA based on HP (Hsa) | implicated via orthology, IEA based on Hp (Rno)
- Hsd11b1: implicated via orthology, IEA based on HSD11B1 (Hsa) | marker via orthology, IEA based on Hsd11b1 (Rno); IEA based on HSD11B1 (Hsa)
- Hspa8: marker via orthology, IEA based on Hspa8 (Rno)
- Icam1: marker via orthology, IEA based on ICAM1 (Hsa)
- Igf1: implicated via orthology, IEA based on IGF1 (Hsa) | marker via orthology, IEA based on Igf1 (Rno)
- Igf1r: marker via orthology, IEA based on Igf1r (Rno)
- Igf2: implicated via orthology, IEA based on Igf2 (Rno)
- Igfbp2: marker via orthology, IEA based on IGFBP2 (Hsa)
- Igfbp3: implicated via orthology, IEA based on IGFBP3 (Hsa)
- Il18: marker via orthology, IEA based on Il18 (Rno)
- Il6ra: implicated via orthology, IEA based on IL6R (Hsa)
- Inppl1: implicated via orthology, IEA based on INPPL1 (Hsa)
- Ins1: marker via orthology, IEA based on INS (Hsa)
- Ins2: marker via orthology, IEA based on INS (Hsa)
- Irs1: marker via orthology, IEA based on Irs1 (Rno)
- Itgav: marker via orthology, IEA based on ITGAV (Hsa)
- Kl: marker via orthology, IEA based on Kl (Rno)
- Ldha: implicated via orthology, IEA based on Ldh (Dme)
- Ldhal6b: implicated via orthology, IEA based on Ldh (Dme)
- Ldhb: implicated via orthology, IEA based on Ldh (Dme)
- Ldhc: implicated via orthology, IEA based on Ldh (Dme)
- Lep: marker via orthology, IEA based on LEP (Hsa), Lep (Rno)
- Lepr: implicated via orthology, IEA based on Lepr (Rno)
- Lipg: marker via orthology, IEA based on LIPG (Hsa)
- Lmna (lamin A): implicated via orthology, IEA based on LMNA (Hsa)
- Lrp6: implicated via orthology, IEA based on LRP6 (Hsa)
- Lrpap1 (low density lipoprotein receptor-related protein associated protein 1): implicated via orthology, IEA based on LRPAP1 (Hsa)
- Lta4h: marker via orthology, IEA based on LTA4H (Hsa)
- Mir122: marker via orthology, IEA based on MIR122 (Hsa)
- Mlxipl: marker via orthology, IEA based on Mlxipl (Rno)
- Mtmr9: implicated via orthology, IEA based on MTMR9 (Hsa)
- Nampt: implicated via orthology, IEA based on Nampt (Rno) | marker via orthology, IEA based on NAMPT (Hsa)
- Nbn: implicated via orthology, IEA based on NBN (Hsa)
- Ngf: marker via orthology, IEA based on NGF (Hsa)
- Ngly1: implicated via orthology, IEA based on Ngly1 (Rno)
- Nnmt: marker via orthology, IEA based on Nnmt (Rno)
- Nos1: marker via orthology, IEA based on Nos1 (Rno)
- Nos3: implicated via orthology, IEA based on Nos3 (Rno)
- Nox1: marker via orthology, IEA based on NOX1 (Hsa)
- Nppb: marker via orthology, IEA based on NPPB (Hsa)
- Npy1r: marker via orthology, IEA based on Npy1r (Rno)
- Nr1h3: marker via orthology, IEA based on Nr1h3 (Rno)
- Otc: marker via orthology, IEA based on Otc (Rno)
- Oxt: marker via orthology, IEA based on Oxt (Rno)
- P2ry2: marker via orthology, IEA based on P2ry2 (Rno)
- Pck1: marker via orthology, IEA based on Pck1 (Rno)
- Pcp4: marker via orthology, IEA based on Pcp4 (Rno)
- Pcsk1: marker via orthology, IEA based on Pcsk1 (Rno)
- Pcsk1n: marker via orthology, IEA based on Pcsk1n (Rno)
- Pdha1: implicated via orthology, IEA based on Pdha1 (Dme)
- Pdha2: implicated via orthology, IEA based on Pdha1 (Dme)
- Pdia3: marker via orthology, IEA based on Pdia3 (Rno)
- Pfkl: implicated via orthology, IEA based on Pfk (Dme)
- Pfkm: implicated via orthology, IEA based on Pfk (Dme)
- Pfkp: implicated via orthology, IEA based on Pfk (Dme)
- Pklr: implicated via orthology, IEA based on Pyk (Dme)
- Pkm: implicated via orthology, IEA based on Pyk (Dme)
- Pla2g4a: marker via orthology, IEA based on Pla2g4a (Rno)
- Pla2g6 (phospholipase A2, group VI): marker via orthology, IEA based on Pla2g6 (Rno)
- Pla2g7: marker via orthology, IEA based on Pla2g7 (Rno)
- Plat: marker via orthology, IEA based on PLAT (Hsa)
- Pon1: marker via orthology, IEA based on PON1 (Hsa)
- Ppara: marker via orthology, IEA based on Ppara (Rno)
- Pparg: implicated via orthology, IEA based on PPARG (Hsa), Pparg (Rno)
- Ppargc1a: marker via orthology, IEA based on Ppargc1a (Rno)
- Prl: marker via orthology, IEA based on PRL (Hsa)
- Pten: implicated via orthology, IEA based on Pten (Dme)
- Ptgs2: marker via orthology, IEA based on Ptgs2 (Rno)
- Ptpn11: implicated, TAS (Ptpn11<tm1Gsf>) PMID:19001090
- Rbp4: marker via orthology, IEA based on RBP4 (Hsa)
- Reg1: implicated via orthology, IEA based on Reg1a (Rno)
- Ren1: marker via orthology, IEA based on Ren (Rno)
- Ren2: marker via orthology, IEA based on Ren (Rno)
- Retn: implicated via orthology, IEA based on RETN (Hsa)
- Rheb (Ras homolog enriched in brain): implicated via orthology, IEA based on Rheb (Dme)
- Rhebl1: implicated via orthology, IEA based on Rheb (Dme)
- Scd1: marker via orthology, IEA based on Scd (Rno)
- Scg3: implicated via orthology, IEA based on SCG3 (Hsa)
- Selp: marker via orthology, IEA based on SELP (Hsa)
- Serpina12: implicated via orthology, IEA based on SERPINA12 (Hsa)
- Serpine1: implicated via orthology, IEA based on Serpine1 (Rno)
- Shbg: marker via orthology, IEA based on SHBG (Hsa)
- Sirt1: implicated via orthology, IEA based on Sirt1 (Rno)
- Slc26a4: marker via orthology, IEA based on Slc26a4 (Rno)
- Slc34a1: marker via orthology, IEA based on Slc34a1 (Rno)
- Slc4a1 (solute carrier family 4 (anion exchanger), member 1): marker via orthology, IEA based on Slc4a1 (Rno)
- Slc4a2: marker via orthology, IEA based on Slc4a2 (Rno)
- Slc5a1 (solute carrier family 5 (sodium/glucose cotransporter), member 1): implicated via orthology, IEA based on SLC5A1 (Hsa)
- Slc6a14: marker via orthology, IEA based on Slc6a14 (Rno)
- Smarcc1: marker via orthology, IEA based on SMARCC1 (Hsa)
- Soat2: implicated via orthology, IEA based on SOAT2 (Hsa)
- Srebf1: marker via orthology, IEA based on Srebf1 (Rno) | implicated via orthology, IEA based on SREBF1 (Hsa)
- Tgfb1: marker via orthology, IEA based on Tgfb1 (Rno)
- Thbd: marker via orthology, IEA based on THBD (Hsa)
- Tjp2: implicated via orthology, IEA based on TJP2 (Hsa)
- Tlr2: marker via orthology, IEA based on Tlr2 (Rno)
- Tnf: marker via orthology, IEA based on Tnf (Rno)
- Tnfrsf1a: implicated via orthology, IEA based on TNFRSF1A (Hsa)
- Trf: marker via orthology, IEA based on TF (Hsa)
- Trpv4 (transient receptor potential cation channel, subfamily V, member 4): implicated via orthology, IEA based on TRPV4 (Hsa)
- Ucp2: marker via orthology, IEA based on Ucp2 (Rno)
- Ucp3: marker via orthology, IEA based on Ucp3 (Rno)
- Vcam1 (vascular cell adhesion molecule 1): marker via orthology, IEA based on Vcam1 (Rno)
- Vegfa: marker via orthology, IEA based on VEGFA (Hsa)
- Vwf: marker via orthology, IEA based on VWF (Hsa)
- Ythdf1: implicated via orthology, IEA based on PHO92 (Sce)
- Ythdf2: implicated via orthology, IEA based on PHO92 (Sce)
- Ythdf3: implicated via orthology, IEA based on PHO92 (Sce)
- Ywhaz: marker via orthology, IEA based on Ywhaz (Rno)
- Zbtb16: implicated via orthology, IEA based on Zbtb16 (Rno)
